# mitotic G1 cell size control checkpoint signaling

Organism: Candida dubliniensis CD36
Source: Gene Ontology annotations
Aspect: biological process
Evidence codes: IEA electronic annotation

A signal transduction process that contributes to a cell size control checkpoint during the G1/S transition of the cell cycle.

Genes annotated directly (2):
- CDC28 (cyclin-dependent serine/threonine-protein kinase): acts upstream of or within, IEA
- CDH1 (Cdh1p): acts upstream of or within, IEA

Identifier: GO:0031568
Synonyms: mitotic cell cycle G1/S transition size control checkpoint; mitotic G1 cell size control checkpoint
Parent terms: is a mitotic cell size control checkpoint signaling; is a negative regulation of G1/S transition of mitotic cell cycle
